GO term: A band
Species: Bos taurus
Database: Gene Ontology annotations
Description: The dark-staining region of a sarcomere, in which myosin thick filaments are present; the center is traversed by the paler H zone, which in turn contains the M line.
Identifier: GO:0031672
Synonyms: A disc; anisotropic disc; Q disc; transverse disc
Parent terms: is a cellular anatomical structure; part of sarcomere
Child terms with annotated genes: M band (11); H zone (1)
Aspect: cellular component
Evidence codes: IEA electronic annotation

Genes annotated directly: located in, IEA (6):
- KAT2B (lysine acetyltransferase 2B)
- LMOD3 (leiomodin 3)
- MYL2 (myosin light chain 2)
- PPP1R12A (protein phosphatase 1 regulatory subunit 12A)
- PPP1R12B (protein phosphatase 1 regulatory subunit 12B)
- UNC45B (unc-45 myosin chaperone B)

Further genes annotated to more specific terms (12):
BBS5, CMYA5, DST, LRRC39, MYOM1, MYOM2, MYOM3, NBR1, PPP2R5A, SMPX, SPTBN1, TRIM63
